electron transport chain
Candida dubliniensis CD36, Gene Ontology annotations

A process in which a series of electron carriers operate together to transfer electrons from donors to any of several different terminal electron acceptors.

Identifier: GO:0022900
Parent terms: is a generation of precursor metabolites and energy
Child terms with annotated genes: respiratory electron transport chain (10); P450-containing electron transport chain (1)
Aspect: biological process
Evidence codes: IEA electronic annotation

Genes annotated directly: acts upstream of or within, IEA (4):
- SDH12 (Sdh12p)
- CD36_51810 (putative electron-transferring-flavoprotein dehydrogenase)
- SDH1 (succinate dehydrogenase flavoprotein subunit)
- CD36_00960 (uncharacterized protein)

Further genes annotated to more specific terms (11):
- CD36_08120 (uncharacterized protein)
- CD36_27600 (uncharacterized protein)
- CD36_35150 (uncharacterized protein)
- CD36_63395 (uncharacterized protein)
- CD36_64885 (cytochrome c oxidase subunit VIb)
- CD36_73570 (uncharacterized protein)
- CD36_81460 (uncharacterized protein)
- COX13 (cytochrome c oxidase subunit VIa)
- CYC1 (cytochrome c)
- MCI4 (Mci4p)
- YAH1 (adrenodoxin)
